Organism: Homo sapiens
Source: Enrichr library PFOCR Pathways 2023
Set type: genes read from a pathway figure of a published paper
Resource: https://pfocr.wikipathways.org/

Genes (12):
PPL, SDHA, PGK1, ADH4, FBP1, ACO1, TAL1, MDH1, MAL, GPD1, MPC1, ACO2

Gene set: PMC4791802 F5
Study: PMC4791802
